Gene group: NCoR/SMRT transcriptional repression complex subunits
Species: Homo sapiens
Database: HGNC gene groups
Description: References: PMID:35803024, PMID:29531310, PMID:23630073, PMID:21240272.
Identifier: HGNC group 1875
Parent terms: subgroup of Class I HDAC complexes

Members (8):
GPS2, HDAC3, HDAC4, HDAC7, NCOR1, NCOR2, TBL1X, TBL1XR1
